Organism: Mus musculus
Source: Alliance of Genome Resources disease annotations
Evidence codes: IEA electronic annotation

Associated genes (2):
- Cdk6 (cyclin dependent kinase 6): marker via orthology, IEA based on CDK6 (Hsa)
- Cdk4 (cyclin dependent kinase 4): marker via orthology, IEA based on CDK4 (Hsa)

Disease: non-functioning pancreatic endocrine tumor
Identifier: DOID:7698
Synonyms: Non-functioning endocrine pancreatic tumors
Parent terms: is a pancreatic cancer; is a islet cell tumor
